Organism: Caenorhabditis elegans
Source: Alliance of Genome Resources disease annotations
Evidence codes: IEA electronic annotation

Associated genes (3):
- ntr-1 (G-protein coupled receptors family 1 profile domain-containing protein;Nematocin receptor 1): marker via orthology, IEA based on AVPR1B (Hsa)
- ntr-2 (Nematocin receptor 2): marker via orthology, IEA based on AVPR1B (Hsa)
- usp-50 (ubiquitinyl hydrolase 1): implicated via orthology, IEA based on USP8 (Hsa)

Disease: ACTH-secreting pituitary adenoma
A functioning pituitary adenoma that characterized by excess cortisol a primary cause of Cushing's syndrome.
Identifier: DOID:7004
Synonyms: ACTH Producing Pituitary Adenoma; ACTH-producing pituitary adenomas; ACTH-Secreting Pituitary Adenomas; Corticotroph Adenoma; Corticotroph Adenomas; corticotropinoma
Parent terms: is a functioning pituitary adenoma
